Organism: Homo sapiens
Source: Probes & Drugs

Targets (5):
- FBXO3 (F-box protein 3): biochemical pActivity 4.45
- FTL (ferritin light chain): biochemical pActivity 5.1
- RORC (RAR related orphan receptor C): biochemical pActivity 4.5
- FFP: biochemical pActivity 7.05
- LMNA (lamin A/C): biochemical pActivity 4.45

Compound: PD226026
